# chemical compound accumulation: decreased (myo-inositol 1,3,4,5,6-pentakisphosphate)

Organism: Saccharomyces cerevisiae S288C
Source: Saccharomyces Genome Database phenotype annotations

Genes whose perturbation gives this phenotype (1):
- KCS1 (inositol polyphosphate kinase KCS1): null, classical genetics PMID:10827188

Parent terms: is a chemical compound accumulation: decreased
